GO0035336 long chain fatty acyl coa metabolic process
Homo sapiens, miEAA, miRWalk GO mature

microRNAs (8):
- hsa-miR-484
- hsa-miR-183-5p
- hsa-miR-93-3p
- hsa-miR-125b-5p
- hsa-miR-101-3p
- hsa-miR-155-5p
- hsa-miR-26b-5p
- hsa-miR-124-3p
